Organism: Homo sapiens
Source: DisGeNET, all sources
Class: Disease or Syndrome

Score below 0.1, mostly text-mined (21):
- CXCL8 (C-X-C motif chemokine ligand 8)
- SELPLG (selectin P ligand)
- SCARB2 (scavenger receptor class B member 2)
- FN1 (fibronectin 1)
- IFNA1 (interferon alpha 1)
- IFNA13 (interferon alpha 13)
- IL4 (interleukin 4)
- IL10 (interleukin 10)
- IL18 (interleukin 18)
- CXCL10 (C-X-C motif chemokine ligand 10)
- LGALS3 (galectin 3)
- MX1 (MX dynamin like GTPase 1)
- NOS3 (nitric oxide synthase 3)
- OAS3 (2'-5'-oligoadenylate synthetase 3)
- THBD (thrombomodulin)
- TLR3 (toll like receptor 3)
- IRAK3 (interleukin 1 receptor associated kinase 3)
- TLR7 (toll like receptor 7)
- IFIH1 (interferon induced with helicase C domain 1)
- IL17F (interleukin 17F)
- MIR134 (microRNA 134)

Disease: Enterovirus 71 infection
UMLS: C3853962
